# vesicle coat

Organism: Homo sapiens
Source: Harmonizome dataset GO Cellular Component Annotations 2015
Set type: cellular component

A membrane coat found on a coated vesicle. (Gene Ontology, GO_0030120)

Genes (30):
AP2A1, ARCN1, CLTA, CLTB, CLTC, CLTCL1, COPA, COPB1, COPB2, COPE, COPG1, COPG2, COPZ1, COPZ2, DIPK2A, EPN2, NCALD, NECAP1, NECAP2, SCYL1, SEC23A, SEC23B, SEC24A, SEC24B, SEC24C,
SEC24D, SEC31A, SEC31B, TMED3, VMA21

Link: http://amigo.geneontology.org/amigo/term/GO:0030120
